Compound: nitroprusside
Species: Homo sapiens
Database: DrugCentral

Targets (5):
- GUCY1B2 (guanylate cyclase 1 soluble subunit beta 2 (pseudogene)): activator; mechanism of action; enzyme
- GUCY1A1 (guanylate cyclase 1 soluble subunit alpha 1): activator; mechanism of action; enzyme
- NPR1 (natriuretic peptide receptor 1): enzyme
- GUCY1A2 (guanylate cyclase 1 soluble subunit alpha 2): activator; mechanism of action; enzyme
- GUCY1B1 (guanylate cyclase 1 soluble subunit beta 1): activator; mechanism of action; enzyme
